nhr-116 (Nuclear receptor)
Caenorhabditis elegans, ChIP-Atlas target genes

Method: ChIP-seq peaks within 1 kb of the transcription start site, averaged over public experiments; at most 1,000 genes are listed

Genes ranked by mean peak score (52):
- Y57G11C.8 (Cyclin N-terminal domain-containing protein)
- C26H9A.3 (Transcriptional regulator)
- srv-21 (G-protein coupled receptors family 1 profile domain-containing protein)
- F39E9.14 (uncharacterized protein)
- srz-32 (Serpentine Receptor, class Z)
- Y80D4G.2 (DUF3955 domain-containing protein)
- frm-5.2 (FERM domain (protein4.1-ezrin-radixin-moesin) family)
- C55C3.8 (Protein kinase domain-containing protein)
- clec-9 (C-type LECtin)
- Y62E10A.3 (Major sperm protein)
- Y71A12B.12 (Protein zer-1 homolog;Protein zyg-11 homolog B)
- K08D8.6 (CUB-like domain-containing protein;CUB_2 domain-containing protein)
- K08D8.1 (DUF4887 domain-containing protein)
- trf-2 (MATH domain-containing protein)
- Y57G11C.1130 (uncharacterized protein)
- clc-23 (Transmembrane 9 superfamily member)
- egas-1 (EGF-like domain-containing protein)
- fbxa-75 (DUF38 domain-containing protein)
- sre-47 (Serpentine Receptor, class E (Epsilon))
- cka-2 (Choline kinase A2)
- srt-28 (G protein-coupled receptor;Serpentine Receptor, class T)
- C24B9.3 (VWFA domain-containing protein)
- srd-43 (Serpentine Receptor, class D (Delta))
- Y51B9A.5 (Ovule protein)
- srh-246 (Serpentine Receptor, class H)
- clec-47 (C-type lectin domain-containing protein)
- ugt-24 (UDP-glucuronosyltransferase)
- C49A9.6 (MATH (Meprin-associated Traf homology) domain containing)
- Y47H10A.4 (Decapping nuclease)
- Y1A5A.1 (LIM zinc-binding domain-containing protein)
- C36E8.6 (uncharacterized protein)
- T13G4.4 (Hcy-binding domain-containing protein)
- C53C11.4 (uncharacterized protein)
- ZK1053.2 (uncharacterized protein)
- K08E7.8 (Leucine-rich repeat domain-containing protein)
- rgs-8.2 (RGS domain-containing protein)
- rgs-8.1 (RGS domain-containing protein)
- str-52 (7TM_GPCR_Srx domain-containing protein)
- srbc-20 (Serpentine Receptor, class BC (Class B-like))
- tyr-5 (Tyrosinase copper-binding domain-containing protein)
- sdz-19 (SKN-1 Dependent Zygotic transcript)
- asp-19 (Peptidase A1 domain-containing protein)
- snf-7 (Transporter)
- Y50D4B.2 (Saccharopine dehydrogenase-like C-terminal domain-containing protein;Sacchrp_dh_NADP domain-containing protein)
- elk-2 (ELK transcription factor homolog)
- snt-5 (C2 domain-containing protein)
- irld-1 (Recep_L_domain domain-containing protein;Receptor L-domain domain-containing protein)
- Y8A9A.2 (Flo11 domain-containing protein)
- Y62H9A.7 (ORF12)
- C04B4.6 (Ubiquitin-like domain-containing protein)
- fmo-2 (Flavin-containing monooxygenase)
- Y23H5B.3 (T20D4.11-like domain-containing protein)
